Organism: Mus musculus
Source: Gene Ontology annotations
Aspect: molecular function
Evidence codes: IEA electronic annotation; ISO sequence orthology; ISS sequence or structural similarity

Genes annotated directly (1):
- Blvra (biliverdin reductase A): enables, ISS; ISO; IEA

GO term: biliberdin reductase (NADH) activity
Catalysis of the reaction: bilirubin IXalpha + NAD+ = biliverdin IXalpha + NADH+ H+.
Identifier: GO:0106276
Synonyms: biliberdin reductase (NAD+) activity
Parent terms: is a biliverdin reductase [NAD(P)H] activity
